Organism: Homo sapiens
Source: Enrichr library CCLE Proteomics 2020
Set type: proteins with high abundance in a cell line or tissue by mass spectrometry
Resource: https://portals.broadinstitute.org/ccle

Genes (825):
IGBP1, FAM120C, SLC35F6, MPV17, TANGO2, ACOT13, BAZ1B, RPP25L, NDUFA5, MRPL55, PPFIA2, SPOUT1, NDUFB10, WNK3, GGA2, TIMM10B, FAM168A, CD83, NUP50, MRPS7, EMC7, SLC67A1, DCLK1, CIT, SDHAF3,
MCC, PIEZO2, EEA1, ZNF548, STRN, METTL16, KAT14, ARHGAP12, GGA1, EZH1, FEZ2, TIMCC, CTSL, CNPY2, UBE2G2, CRYBB1, AMBRA1, MRPL23, ANAPC11, SEPTIN4, SETX, SYP, CHD6, ARHGAP6, ZMYND19,
PRELID3B, C5orf15, GEN1, TMF1, RNF168, RB1CC1, ISCU, GCC1, RNF11, NEDD4L, TSC1, MARF1, EBNA1BP2, THEM4, CCDC137, GSN, SKIC8, NCKAP5L, MLPH, DIRAS2, KCTD20, GNAO1, SH3BP5, TACO1, NPC2,
TYW2, BAIAP2L2, MICAL3, C9orf85, C11orf96, EXD2, DTWD2, STX6, BCL2L13, ETV5, MRPS6, CKMT1A, SSH1, SLX9, MERTK, SSR1, PPFIA1, USP54, MRPS18A, GLUD2, ZFAND5, NDUFS4, SNX30, MAFG, MAPK8IP3,
COX7A2L, TTF2, PPM1G, SUMF2, ANKRD39, EMILIN2, APTX, NDUFS5, FNBP1L, NDUFA7, ZNF622, WNK4, DUSP3, RPS19BP1, ZNF385B, DCT, MLIP, UVSSA, FAM8A1, GLA, SNX10, SMG8, SPRYD4, ITIH5, TIMM50,
MRPL14, ALG13, SDAD1, SPRR2D, SNRNP35, MOXD1, RELT, PBDC1, CST4, MTFP1, CRELD2, BECN1, NAXE, TYR, LPIN1, TENT5A, MRPS22, MRPS18B, NCK2, RLBP1, DNAJB11, MRPL27, ASH1L, ACP2, ZBTB38,
GSTO1, MRPS28, PTPN23, CCDC71, LGALSL, TTYH2, PPAN, RALY, KIZ, RTCB, SNPH, SNX6, PER1, GORASP1, CDK2, REEP2, SIRT5, ZNF668, C5orf22, LRPAP1, NFS1, COMMD9, ZNF706, CKMT2, TMEM214,
NDUFAF8, DGKD, SORBS1, CMC1, CLMN, BRD1, FAM234B, GCFC2, MTNAP1, KDM5D, RIOK1, SAMD4A, PPIB, SPR, HOXC8, AKAP9, SH3PXD2B, SDF2L1, KGD4, C1QBP, HGS, CDH19, CTTN, NUCB1, ATG14,
SCPEP1, OTUD7B, TNKS, GBA1, PPCDC, TNFAIP3, C18ORF21, PIP4P2, POLR1E, CYBB, XTBD1, NDUFA8, MAPKBP1, ACTR5, GEMIN8, LRRC75A, NDUFS8, SLC1A3, ERCC6, MRPS23, S100B, TFE3, NEK1, RAB9A, COX17,
COMMD8, PI4K2A, PEAK1, PCLO, CCDC50, ZNRF2, RNF130, L3MBTL2, PRR14L, GID8, GNPTAB, TRAPPC8, HPS4, LLPH, GPHN, MEX3B, SYNJ1, GOLM1, RPAP1, RRP7A, S100A1, ZNF12, UPP1, EEIG2, ANKRD36,
TUSC2, OSBPL6, OSTM1, PAX3, ZNF638, INPPL1, PPTC7, STXBP6, IGHMBP2, WBP2, APC, PSEN2, FCRLA, CA8, PSMC6, P2RX7, UQCRH, KCTD17, LSG1, GM2A, MTURN, NGDN, SPECC1L, PLEKHO2, TADA1,
SNX8, APOC2, ASB9, ZNF688, POLM, PMEL, OVCA2, UBE2B, ITPA, ZNF800, BCAN, SLC37A2, TUBGCP6, PLP1, UBXN8, LNX2, PIKFYVE, LIG4, ZKSCAN8, BPTF, EGLN1, UQCRB, GEMIN6, SNAPC3, SLC37A1,
RAB6B, ERCC4, TRMU, DCAF1, SCLY, PSPH, ZGRF1, CHCHD1, MTRR, MITF, CYTL1, IDH3A, DNER, SHTN1, MRPL33, USP19, WASH2P, TIMM29, NES, SIGLEC6, RNF10, RMND5A, PLEKHG2, TGOLN2, SPAG9,
VMA12, GNS, SCAND1, POLR3G, DUSP23, VTI1B, SERPINB10, SHROOM2, ITPKB, NBL1, SOX10, RNASEH1, TXNDC15, SMPDL3A, ECM1, NENF, MED9, NDUFS6, BCL9, MMP3, CTSZ, MRPL34, C21orf91, MAPT, WDR55,
VPS37C, COA6, ITPRIP, TRIM3, MLST8, PRSS12, VGF, TDRD7, DLK1, CDKN1A, CEMIP2, COMMD6, FAM50A, PRDM15, RBM18, MRPL12, MAB21L1, NDUFV1, PRICKLE2, CHD7, UFD1, IFI16, GNPTG, TXNDC5, SNX3,
ZBTB10, SUPT7L, PSAP, GIPC1, TECPR2, AGA, CEP350, DLGAP4, ZNF106, RPP38, ATOX1, EIF5A2, PAIP2, ATP6AP1, CCDC88A, NRBF2, IL1RAP, VAPB, PLEKHB2, GNL3, SLC25A4, ASXL3, ZNF703, MRPL40, NDUFS3,
BLOC1S1, MRPL30, MRPL42, TIGAR, PRKAR1A, FAM133A, MIMS1, CREB3L2, SNX11, OCRL, PTGDS, CC2D1B, SAGE1, PLXNC1, ZFYVE16, NAV3, GRAMD1B, POLR1H, TRMO, SNX18, SERF1A, RECQL5, MRPL43, WDR91, NOP14,
ITGA7, PRSS57, TXN2, NDUFB7, RNF34, APOD, SNX12, NDUFV2, METTL6, PRKAR1B, DMD, CHD1, PCMT1, GRN, NUDT10, CALU, GDF15, NDUFB11, ESCO1, BORCS5, LTO1, PAEP, TOLLIP, CHCHD4, WASH6P,
INPP5F, FKBP1A, SYNM, GATD1, METTL9, RGPD5, MMP13, ECI2, FAHD2B, SPRED1, ZNF275, LZTS2, ZNF174, CEP78, DAB2IP, SLAIN1, NDUFB1, SLC23A2, NIT2, PET117, TOPORS, BAHD1, AEBP2, ISG20, ADCY5,
TPPP, NDUFA12, BRPF1, WASHC3, TRUB1, BRIP1, TBC1D10A, NHLRC3, NAGPA, MIMS2, SLC27A3, CTTNBP2, GATAD1, MRPS21, IDH1, COMMD3, SNX9, ZDBF2, USP36, MLANA, DUS1L, CPEB2, UNC13C, TMUB2, BLOC1S2,
GPNMB, HDHD5, MTBP, ANKRD54, RNASE2, PPM1H, HTRA2, HPS5, ARMCX2, VMA22, HS1BP3, PSMD4, SH3PXD2A, LARP7, HAX1, PEPD, RBMXL2, BTAF1, NCS1, PSMB7, HDDC2, COL19A1, TSEN2, URM1, SNX1,
BLOC1S6, SLC1A4, LSAMP, WASL, SORT1, MRPL41, UTP14A, C16orf86, FDXR, RNF213, MAFF, PRADC1, LARP4, TUBB4A, MAGEC2, FTSJ3, FNIP1, KHDRBS3, TNFRSF19, BORCS8, MRPL53, CHP1, CCSER2, ANAPC2, BLTP2,
LUM, PRICKLE3, FIS1, MTMR4, VAT1, MAT1A, MRPS31, RPS6KC1, WARS1, ALX1, NPLOC4, ICE2, MRPL10, CYTH1, SEMA5A, RBM28, GDAP1, ADAR, STX7, YPEL5, MRM2, NBPF1, GPR143, CLIP1, AOAH,
FAM199X, COX6B1, TEPSIN, MORF4L1, AP5Z1, YWHAB, ITGB3BP, SDCBP, PPP6R2, SRBD1, ARHGDIA, SMS, APOA1, E2F3, ATRIP, TAB3, CYGB, RBM19, USP33, USP20, CLEC16A, LGALS3, ARHGEF7, RPUSD3, BHLHE40,
ZC3H13, SLC16A6, SDHB, SP7, CRADD, MSI2, NOL12, WIPI1, THEMIS2, HADHB, BORCS7, PRUNE2, MRPL46, BPHL, STAM2, GRAMD4, TRIM2, PROS1, MIA, GRSF1, NDUFA2, MDM2, EPHA5, AGAP3, KAT6A,
ZMAT3, PAM, TYRO3, MEOX2, ASAH1, GGA3, LRATD2, EXOC7, PRKD3, ATP6V1E1, TRIM63, CHCHD3, FKBP15, FAHD2A, PIK3C2A, ARMCX1, GNL2, S100A13, TM2D1, ALDH1B1, NDUFA3, HMOX1, MRPL50, NDUFB8, SH3BP4,
NACC2, SURF2, GOLGA1, USP3, MACO1, ABL1, BCAS4, ATP6V1F, NDUFAF4, ACP5, MINDY1, G3BP2, WASHC2A, TTYH3, GCC2, FCER1G, GLMP, GGNBP2, FYCO1, EMC10, SNAI2, AKAP11, SNX4, ATRAID, CHLSN,
IRS2, DHX35, WIPF3, DDX24, PAG1, CTSV, AP5S1, TRAK2, CDCA4, HMG20B, R3HCC1L, ZNF746, BTBD8, ZCCHC2, HCCS, SNAPIN, SFMBT1, MED4, TSR3, SLC35B4, EPS8, GNL3L, FYRD1, MT-ND1, PIR,
DAB2, MRPL32, METTL2A, LRRCC1, MREG, CYB5R2, KIF24, MRPS16, ITSN2, PI16, TMED4, UNK, MYO7A, GAS2L3, MED13, CHMP1B, RBM41, LAMTOR1, MRPS12, ZNF114, ZSCAN21, CEACAM1, MCAM, COX19, DPP7,
JARID2, FEM1A, NDUFAF3, TTF1, HMGXB3, GOSR2, STX8, MRPL17, MRPL58, BCAS3, TOM1, TRIM56, FLYWCH1, CIAO2B, CISD3, RNF13, FDX2, RAB17, WRN, LRCH3, FBXO21, RAB3IL1, SIRPA, FUNDC2, NUMA1,
NDUFV3, ESF1, DYNC2I1, COPRS, NEIL2, ENTPD1, NFU1, LDLRAD3, TRPV2, CDK5RAP2, NEU1, NIN, AUP1, MTMR10, SH3BGR, TPP1, MRPS25, CCNT1, RAB38, ANK2, RET, TYRP1, RUNX3, CPVL, RCN2,
LAMP2, PTRH1, IRF4, PAXIP1, PDLIM3, THSD1, ZNF227, PACSIN2, GNG7, BAZ2A, CPEB3, NDUFB9, QPCT, AKAP19, CNST, ERP29, ISCA1, CTSA, TIMM8A, RANBP9, CLN5, LZTS1, RASSF3, FADD, CRELD1,
C2, GRB10, MAGEA3, IP6K1, TRIP4, MAPKAP1, FABP7, BOLA3, NKRF, TIMP2, NEDD9, VAMP4, PMS2, DPH6, ZFYVE1, UBL4A, UBL3, SSBP1, AMDHD2, CXCL1, SLIRP, BAG6, MRPL38, DGCR8, STAMBP

Gene list: SKMEL5 SKIN TenPx23
